Gene list: alpha-mannosidosis
Species: Homo sapiens
Database: Harmonizome dataset DISEASES Text-mining Gene-Disease Association Evidence Scores
Description: A lysosomal storage disease that has_material_basis_in deficiency of the alpha-D-manosidase enzyme resulting in the impairment of cell function from a build up of complex sugars derived from glycoproteins in the lysosome. (Human Disease Ontology, DOID_3413)
Set type: disease
Association: gene-disease associations from automated text-mining of biomedical literature
Measurement: association by text-mining

Genes (24):
- MAN2B1 (mannosidase alpha class 2B member 1)
- HEXA (hexosaminidase subunit alpha)
- MANBA (mannosidase beta)
- AGA (aspartylglucosaminidase)
- UPK1A (uroplakin 1A)
- MAN2C1 (mannosidase alpha class 2C member 1)
- TEAD2 (TEA domain transcription factor 2)
- M6PR (mannose-6-phosphate receptor, cation dependent)
- GAA (alpha glucosidase)
- HEXD (hexosaminidase D)
- EEF1A1P6 (eukaryotic translation elongation factor 1 alpha 1 pseudogene 6)
- NAGLU (N-acetyl-alpha-glucosaminidase)
- MCOLN1 (mucolipin TRP cation channel 1)
- EEF1A1 (eukaryotic translation elongation factor 1 alpha 1)
- DNAJB1 (DnaJ heat shock protein family (Hsp40) member B1)
- ASS1 (argininosuccinate synthase 1)
- SLC17A5 (solute carrier family 17 member 5)
- APPL1 (adaptor protein, phosphotyrosine interacting with PH domain and leucine zipper 1)
- LAMP1 (lysosome associated membrane protein 1)
- ARSA (arylsulfatase A)
- CTSB (cathepsin B)
- ACTB (actin beta)
- GBA1 (glucosylceramidase beta 1)
- ACTG1 (actin gamma 1)
